Relations of Homo sapiens MT1F in curated interaction databases, through Pathway Commons

MT1F interacts with ERI3 (BioGRID) [PMID 33961781]; GNB1L (BioGRID) [PMID 33961781]; KLHL42 (BioGRID) [PMID 33961781]; MAPT (IntAct) [PMID 35063084]; NOP2 (IntAct/BioGRID) [PMID 25416956]; NUP43 (BioGRID) [PMID 26912792]; PLCG1 (BioGRID) [PMID 33961781]; RPRD1A (BioGRID) [PMID 33961781]; SHBG (BIND/BioGRID/HPRD) [PMID 15862967]; WDR45B (BioGRID) [PMID 33961781]; ZRANB1 (BioGRID) [PMID 35944360].